Organism: Canis lupus familiaris
Source: Gene Ontology annotations
Aspect: biological process
Evidence codes: IEA electronic annotation

Genes annotated directly (3):
- EDNRA (endothelin receptor type A): involved in, IEA
- EDN1 (endothelin 1): involved in, IEA
- NOTCH1 (notch receptor 1): involved in, IEA

GO term: cellular response to follicle-stimulating hormone stimulus
Any process that results in a change in state or activity of a cell (in terms of movement, secretion, enzyme production, gene expression, etc.) as a result of a follicle-stimulating hormone stimulus.
Identifier: GO:0071372
Synonyms: cellular response to follicle stimulating hormone stimulus; cellular response to FSH stimulus
Parent terms: is a response to follicle-stimulating hormone; is a cellular response to gonadotropin stimulus
